# enlarged heart atrium

Organism: Mus musculus (genes given as human orthologs)
Source: Harmonizome dataset MPO Gene-Phenotype Associations
Set type: phenotype
Association: gene-phenotype associations from phenotyping studies of knockout mice
Measurement: association by various assays depending on phenotype

increased size of one or both of the two upper chambers of the heart, to which the blood returns from the circulation (Mammalian Phenotype Ontology, MP_0008725)

Genes (22):
- PARD3 (par-3 family cell polarity regulator)
- FGF9 (fibroblast growth factor 9)
- MYO18B (myosin XVIIIB)
- HRAS (HRas proto-oncogene, GTPase)
- RAF1 (Raf-1 proto-oncogene, serine/threonine kinase)
- NOS3 (nitric oxide synthase 3)
- CASQ2 (calsequestrin 2)
- HIF3A (hypoxia inducible factor 3 subunit alpha)
- FGFR1 (fibroblast growth factor receptor 1)
- IFT172 (intraflagellar transport 172)
- CHD2 (chromodomain helicase DNA binding protein 2)
- ACE (angiotensin I converting enzyme)
- GATA5 (GATA binding protein 5)
- PLXND1 (plexin D1)
- TCF21 (transcription factor 21)
- PITX2 (paired like homeodomain 2)
- KLF3 (KLF transcription factor 3)
- EGLN1 (egl-9 family hypoxia inducible factor 1)
- MYL7 (myosin light chain 7)
- ZFPM2 (zinc finger protein, FOG family member 2)
- SEMA3D (semaphorin 3D)
- PIKFYVE (phosphoinositide kinase, FYVE-type zinc finger containing)

Link: http://www.informatics.jax.org/searches/Phat.cgi?id=MP:0008725
